# efavirenz

Organism: Homo sapiens
Source: DSigDB
Evidence: text mining of abstracts

Genes named with it (28):
- AGRP (agouti related neuropeptide): PMID 21048244, 20470367, 21656145, 21931674, 23847702, 22661489
- ALB (albumin): PMID 23295919, 23451052, 22592586, 22162992, 21862974
- CCR5 (C-C motif chemokine receptor 5): PMID 20518583, 22479485, 21284357, 22615275, 21595497, 22568138
- CD4 (CD4 molecule): PMID 24418191, 21310810, 20542847, 20531956, 20146627, 21690627
- CD8A (CD8 subunit alpha): PMID 22970105, 20167991, 21487250, 23241595, 21215125
- CDT1 (chromatin licensing and DNA replication factor 1): PMID 22927450, 20662624, 24788661, 24695352, 20660679, 20660679
- CYGB (cytoglobin): PMID 24390631, 22323244, 23166317, 20881953, 21685540, 20964556
- CYP2B6 (cytochrome P450 family 2 subfamily B member 6): PMID 20841522, 21150552, 24390631, 24956253, 20723261, 23970651
- CYP2C8 (cytochrome P450 family 2 subfamily C member 8): PMID 23629159, 20881953, 22318618, 20662624, 24695352, 24695352
- GYPE (glycophorin E (MNS blood group)): PMID 23148286, 21319958, 23303112, 22297387, 22759796, 22252501
- HBB (hemoglobin subunit beta): PMID 21745396, 22026962, 21857286, 22848422, 22321592, 24714066
- HLP (hyperkeratosis lenticularis perstans): PMID 22323244, 24695352, 24488374, 22918158, 23571542, 21080015
- IL6 (interleukin 6): PMID 24589015, 24589015, 23741991, 23741991, 24121755, 24121755
- INS (insulin): PMID 23265729, 20431394, 21121053, 19941906, 21709570, 21320923
- NFKBIL1 (NFKB inhibitor like 1): PMID 24420746, 24420746, 21217360, 21217360, 22297387, 22235271
- NLRP2 (NLR family pyrin domain containing 2): PMID 22936892, 24334181, 21606537, 21992924, 24384588, 22997147
- PLXNA3 (plexin A3): PMID 22398569, 19941906, 21881478, 22321592, 19935382, 22808112
- PNPLA3 (patatin like domain 3, 1-acylglycerol-3-phosphate O-acyltransferase): PMID 23944767, 23980620, 21619898, 21073442, 22430974
- PNPLA4 (patatin like domain 4, phospholipase and triacylglycerol lipase): PMID 23874928, 22337292, 24284781, 20462946, 19933797
- POTEM (POTE ankyrin domain family member M): PMID 24755134, 20571601, 21548986, 23925417, 22970105, 24334181
- PPIG (peptidylprolyl isomerase G): PMID 23592830, 24259633, 20338069, 22555080, 23467454, 24218006
- PRDX2 (peroxiredoxin 2): PMID 24334181, 21121053, 24384588, 24378944, 23899468, 21917892
- PTH (parathyroid hormone): PMID 22112601, 22242918, 24145954, 24278992, 22333484, 23029197
- SLC25A20 (solute carrier family 25 member 20): PMID 22588604, 23173844, 23173844, 21715435, 23172109, 23836171
- SLC52A2 (solute carrier family 52 member 2): PMID 24752610, 23173844, 23173844, 21715435, 23583259, 23836171
- SRY (sex determining region Y): PMID 22612469, 22970926, 23392460, 24525469, 24334181, 23028230
- TAF8 (TATA-box binding protein associated factor 8): PMID 21348941, 24068579, 21896288, 23166583, 23821410
- UGT2B7 (UDP glucuronosyltransferase family 2 member B7): PMID 22462748, 21901344, 21901344, 24729586, 23089673, 20860463
